microRNA set: GO0031782 type 4 melanocortin receptor binding
Species: Homo sapiens
Database: miEAA, miRWalk GO mature

microRNAs (3):
hsa-miR-21-5p hsa-miR-335-5p hsa-miR-488-3p
